microRNA set: SMIM9
Species: Homo sapiens
Database: miEAA, miRTarBase mature

microRNAs (8):
- hsa-miR-1297
- hsa-miR-26a-5p
- hsa-miR-26b-5p
- hsa-miR-4465
- hsa-miR-4775
- hsa-miR-6077
- hsa-miR-6079
- hsa-miR-7-5p
